Organism: Drosophila melanogaster
Source: FlyEnrichr library KEGG 2019
Set type: genes taking part in a curated pathway

Genes (12):
- CG3168 (uncharacterized protein)
- Col4a1 (Collagen type IV alpha 1)
- Dg (Dystroglycan)
- Hml (Hemolectin)
- Itgbn (Integrin betanu subunit)
- LanA (Laminin A)
- LanB1 (LanB1)
- LanB2 (Laminin B2)
- mys (myospheroid)
- Tsp (Thrombospondin)
- vkg (viking)
- wb (wing blister)

Set: ECM-receptor interaction
